Organism: Homo sapiens
Source: miEAA, NPInter mature

microRNAs (48):
hsa-miR-6866-3p, hsa-miR-302b-3p, hsa-miR-384, hsa-miR-302a-3p, hsa-miR-7-2-3p, hsa-miR-520b-3p, hsa-miR-1909-3p, hsa-miR-122-3p, hsa-miR-183-3p, hsa-miR-520a-5p, hsa-miR-520c-3p, hsa-miR-490-3p, hsa-miR-885-3p, hsa-miR-659-3p, hsa-miR-145-3p, hsa-miR-708-3p, hsa-miR-877-3p, hsa-miR-520e-3p, hsa-miR-155-3p, hsa-miR-211-3p, hsa-miR-548q, hsa-miR-600, hsa-miR-151a-3p, hsa-miR-520d-5p, hsa-miR-324-3p,
hsa-miR-3139, hsa-miR-520f-3p, hsa-miR-6893-3p, hsa-miR-3125, hsa-miR-654-3p, hsa-miR-518e-3p, hsa-miR-103a-2-5p, hsa-miR-28-3p, hsa-miR-302d-3p, hsa-miR-370-3p, hsa-miR-4644, hsa-miR-532-3p, hsa-miR-10a-3p, hsa-miR-186-3p, hsa-miR-202-3p, hsa-miR-127-3p, hsa-miR-10b-3p, hsa-miR-361-3p, hsa-miR-646, hsa-miR-218-1-3p, hsa-miR-369-3p, hsa-miR-9-3p, hsa-miR-204-3p

microRNA set: KIAA0430
